Organism: Mus musculus
Source: MSigDB 2026.2.Mm, Mammalian Phenotype Ontology

Members (6):
Ptpn6 Ngfr Cacna1s Foxc2 Neu1 Flt4

Gene set: MP_EXTREMITY_EDEMA
an accumulation of serous fluid in the limbs, paws and tail
Exact source: MP:0003201
